Organism: Saccharomyces cerevisiae
Source: YeastEnrichr library GO Biological Process 2018
Set type: genes annotated to a Gene Ontology biological process

Genes (49):
- RIM13 (Rim13p)
- NNK1 (protein kinase NNK1)
- AMA1 (Ama1p)
- AFG3 (AAA family ATPase AFG3)
- AAP1 (arginine/alanine aminopeptidase)
- KEX1 (serine-type carboxypeptidase)
- TMA108 (Tma108p)
- SOM1 (Som1p)
- STE24 (zinc metalloprotease)
- STE23 (metalloendopeptidase)
- MCX1 (Mcx1p)
- DFG16 (Dfg16p)
- MDM30 (SCF ubiquitin ligase complex subunit MDM30)
- PEP4 (proteinase A)
- CPS1 (Gly-Xaa carboxypeptidase)
- YPS7 (putative aspartic endopeptidase)
- YPS6 (aspartyl protease)
- ATG19 (Atg19p)
- OCT1 (metalloendopeptidase)
- PRD1 (metalloendopeptidase)
- APE4 (aspartyl aminopeptidase)
- YOL057W (dipeptidyl-peptidase III)
- RIM11 (serine/threonine protein kinase RIM11)
- ATG4 (cysteine protease ATG4)
- MKC7 (aspartyl protease)
- ICP55 (aminopeptidase)
- BAR1 (aspartyl protease BAR1)
- COR1 (ubiquinol--cytochrome-c reductase subunit COR1)
- YPF1 (aspartic endopeptidase)
- CYM1 (pitrilysin family metalloprotease)
- COX20 (Cox20p)
- PRC1 (carboxypeptidase C PRC1)
- YME1 (i-AAA protease YME1)
- YPS3 (aspartyl protease)
- RIM8 (Rim8p)
- SSY5 (Ssy5p)
- YPS1 (aspartyl protease)
- NAS6 (Nas6p)
- PBN1 (Pbn1p)
- YPS5 (Yps5p)
- APE2 (metallo-aminopeptidase)
- QCR2 (ubiquinol--cytochrome-c reductase subunit 2)
- RIM20 (Rim20p)
- ECM14 (putative metallocarboxypeptidase)
- DAP2 (dipeptidyl aminopeptidase)
- MAS2 (mitochondrial-processing protease subunit alpha)
- YTA12 (m-AAA protease subunit YTA12)
- YGK3 (serine/threonine protein kinase YGK3)
- MAS1 (mitochondrial processing peptidase)

Set: proteolysis (GO:0006508)
